Organism: Homo sapiens
Source: Harmonizome dataset DepMap CRISPR Gene Dependency
Set type: cell line
Association: gene-cell line associations by sensitivity of cell line to gene knockdown
Measurement: relative cell proliferation

Genes (286):
TFCP2, EME1, ITPA, RAB40B, F2RL3, RASAL3, CYP4F12, DIS3L2, CLIC4, SPANXN5, OR10H1, MYT1L, CCDC159, VRK2, SPATA46, CARD9, MYRF, NMUR2, PGLYRP2, OR1K1, HGFAC, MSL3, PRKCI, PCDHB12, FBXL18,
MSLN, FANCD2OS, VN1R4, PCDHA1, UTS2R, ASF1A, LUC7L, EPSTI1, CBS, LRRC24, DND1, OR10H5, FCAMR, SRL, GFRA3, TRAPPC6B, UQCC4, TPPP, MEX3C, OR10H2, STARD13, CAMK1, RAB11FIP3, ACOX3, EIF5A2,
CEP57, MUC5B, NEURL4, C1QTNF1, KCNS1, VAV2, P2RX1, IKBKG, PIP5KL1, DIP2A, CPNE7, OLFM4, PPP1R26, ZNF285, FSCN2, ASB2, MUS81, CASS4, ARHGAP18, EPS15L1, ZNF680, CCDC180, IMPDH1, ASPHD1, NWD1,
PRG3, TEF, NAP1L1, ST6GALNAC4, FRMD1, ERCC4, LSM1, TGM3, OR13C4, TEAD4, TRAPPC12, AKAP8, CCDC27, SMIM1, PRKCZ, ZNF226, PARD6B, NT5C3B, ZCWPW2, LYPLA2, NUP37, CYBC1, FTCD, SIL1, CUL7,
ODR4, LMTK1, UFSP2, MYO1A, USP3, NDUFV3, COL23A1, HSD17B7, WDR4, SPATA33, MTMR14, ZNF606, TRAT1, FANCD2, ALCAM, PPY, GSTM2, ZNF155, NEMF, TUT7, CTAG2, PDE9A, TUBB2A, RTP2, CCDC40,
ZNF138, CEND1, PLEK, AQP12B, FLOT1, TRABD, ITGA8, MYL11, ZNF34, CYP4F11, OR7D4, RPL41, H2AC1, FLCN, C1QTNF12, LRRK1, ENTPD2, HEPHL1, CAB39, SEC23IP, SLC9A3, IFT140, PIEZO1, AMBRA1, ZDHHC12,
PDLIM7, NPDC1, THUMPD3, ZNF627, TRPM2, OR52E2, TNNT2, RGL1, MEF2A, FUT2, MAB21L4, LIMD1, PLG, MCRIP1, KRTDAP, KLHL17, GATD1, ZNF24, CIBAR2, C20orf202, ZNF98, YIF1B, IFITM2, REV1, CD7,
CALML6, DPCD, IGSF8, USP11, RNF223, SLX4, TRAPPC2L, MATN4, OR52E4, HBQ1, UBE2T, OR1M1, SIVA1, TSC22D3, KRABD5, USP1, ZNF674, ZNF84, COG5, SLC25A48, QTGAL, DPRX, SIRT5, RBCK1, NXPE2,
OR10H3, RBIS, GRAP2, DLGAP5, TNFRSF18, ATP2C2, ZBTB43, ZNF251, OGG1, CYP4F22, IL17RE, CRISP1, KRTAP5-1, DNAJC2, BLM, MAP3K7, F8, ACTL7B, CIB3, SNCB, SLC6A6, CDC37L1, EIPR1, MARCHF2, LIN37,
CCDC88A, MYOM2, TTLL2, CHRM3, NRDC, IZUMO2, F11, RNF212, PDIA2, CLDN16, SLC22A25, PDE6G, CRB2, GNAS, TMCO6, VENTX, RNASEH2A, MICAL3, SPTAN1, LTN1, TMEM98, RTN2, SELL, DKKL1, ANTXRL,
ACTL7A, OR2M7, SNX17, TBL1XR1, C6orf47, SPANXN2, SOCS5, MARK4, ACAP3, KRTAP10-11, TP73, HADHA, FANCI, SLC13A4, ADAT2, ZNF469, ACTR5, SUMO1, TMEM174, ZSCAN1, ANKRA2, STK11IP, RSU1, CARD10, GPAT2,
TOB2, DYNC2I2, TUBB2B, PFKM, OR52N1, OR2B11, GNB1, HTR7, KRTAP10-9, SPINT2, KNTC1

Set: MERO25
Pleural Mesothelioma, Biphasic Type cell line (Cancer Dependency Map)
Link: https://depmap.org/portal/cell_line/ACH-001556
